Organism: Rattus norvegicus
Source: Gene Ontology annotations
Aspect: biological process
Evidence codes: IEA electronic annotation; IEP expression pattern; ISO sequence orthology; ISS sequence or structural similarity

Genes annotated directly (11):
- Cast (calpastatin): involved in, IEP PMID:28800153
- Asb2 (ankyrin repeat and SOCS box-containing 2): involved in, ISS; ISO
- Myod1 (myogenic differentiation 1): involved in, IEP PMID:12839833
- Il15 (interleukin 15): involved in, IEP PMID:17135303
- Mstn (myostatin): involved in, IEP PMID:15758361
- Ppargc1a (PPARG coactivator 1 alpha): involved in, IEP PMID:16870628
- Cflar (CASP8 and FADD-like apoptosis regulator): involved in, IEA; ISO
- Myog (myogenin): involved in, IEP PMID:12839833
- Trim63 (tripartite motif containing 63): involved in, IEP PMID:11679633
- Actn3 (actinin alpha 3): involved in, IEA; ISO
- Rps6kb1 (ribosomal protein S6 kinase B1): involved in, IEP PMID:17885021

GO term: skeletal muscle atrophy
A process, occurring in skeletal muscle, that is characterized by a decrease in protein content, fiber diameter, force production and fatigue resistance in response to different conditions such as starvation, aging and disuse.
Identifier: GO:0014732
Parent terms: is a striated muscle atrophy; is a skeletal muscle adaptation
